Organism: Mus musculus
Source: Gene Ontology annotations
Aspect: biological process
Evidence codes: ISO sequence orthology; ISS sequence or structural similarity

Genes annotated directly (1):
- Aqp9 (aquaporin 9): involved in, ISS; ISO

Further genes annotated to more specific terms (9):
Slc23a3, Slc28a1, Slc28a2, Slc28a2b, Slc28a3, Slc29a1, Slc29a2, Slc29a3, Slc43a3

GO term: purine nucleobase transport
The directed movement of purine bases, one of the two classes of nitrogen-containing ring compounds found in DNA and RNA, into, out of or within a cell, or between cells, by means of some agent such as a transporter or pore.
Identifier: GO:0006863
Synonyms: purine base transmembrane transport; purine base transport
Parent terms: is a nucleobase transport
Child terms with annotated genes: adenine transport (3); guanine transport (4); hypoxanthine transport (4); purine nucleobase transmembrane transport (9)
